GO term: phosphatidylethanolamine transfer activity
Species: Sus scrofa
Database: Gene Ontology annotations
Description: Removes phosphatidylethanolamine from a membrane or a monolayer lipid particle, transports it through the aqueous phase while protected in a hydrophobic pocket, and brings it to an acceptor membrane or lipid particle.
Identifier: GO:1904121
Synonyms: phosphatidylethanolamine carrier activity
Parent terms: is a phospholipid transfer activity
Aspect: molecular function
Evidence codes: IBA biological aspect of ancestor; IEA electronic annotation; ISS sequence or structural similarity

Genes annotated directly (3):
- A0A8W4FFD2: enables, IBA
- MTTP (microsomal triglyceride transfer protein): enables, IEA; ISS
- PLTP (phospholipid transfer protein): enables, IBA
